Organism: Homo sapiens
Source: Harmonizome dataset LOCATE Curated Protein Localization Annotations
Set type: cellular component
Association: protein-cellular component associations from low-throughput or high-throughput protein localization assays
Measurement: association by data aggregation

Genes (726):
KYAT1, RIPK3, PACS2, MRPL39, TMLHE, FDX1, PAK5, AUH, TIMMDC1, THG1L, L2HGDH, PPL, HAGH, OXA1L, MRS2, PHLPP1, MRPL18, MRPL50, MRPL36, SEPTIN4, MRPL35, OXCT2, ATP5F1D, BIK, MTRF1L,
DMGDH, SPG7, WARS2, IARS2, PPA2, MRPL16, COX6A2, MRPS9, HSPA9, CYCS, GFM2, ATP5MF, PISD, HSPD1, SLC25A37, ABCF2, CS, PDHA2, NDUFS5, GPD2, MRPL47, FIS1, CCAR2, DNAJA3, YARS2,
RD3, FIBP, ATP5ME, TOMM34, MRPL45, DHODH, IDH3A, ABHD11, BCL2L2, AK4, MIEF1, NDUFA5, RTN4IP1, MRPS31, BIN3, ACSL6, CRY1, PTGES2, CYP27B1, SCD, ISCA1, DBI, KCNJ8, MSRB3, TOMM7,
AKAP1, MRPL40, MRPL12, TERT, MTFP1, NDUFAF3, CDS2, MRPL11, MT3, ELP3, GPT, COA6, SLC25A30, PRDX3, ACO2, TXN, AFG2A, OGG1, MRPS14, ECSIT, GHITM, PDSS1, BNIP3, FH, MRPL46,
RIDA, ACAA2, GPT2, TIMM17A, MRPS6, ETFA, CASP4, FUNDC2, ALDH18A1, PCK2, CA5B, PDK4, SLC25A38P1, GK2, UCP3, GCDH, TIMM13, OXR1, NDUFA11, GFM1, ACADSB, LETM1, TIMM22, ACSL3, CRAT,
AKR1A1, UQCRC2, ASPA, NME4, NR4A1, ABAT, AADAT, FHL2, TAFAZZIN, SH3BP5, IP6K2, COX6B1P3, MRPL52, MT-ND4L, ACACB, MRPL22, ATPAF1, BCKDHA, MTPAP, COX18, NNT, BLK, TRMU, MAOA, ASRGL1,
PAM16, ALDH2, SOD2, IDH3G, MRPL37, CYB5R3, ECHS1, TMEM126A, MTFMT, TMEM14B, GFER, CAT, MRPL2, TFB2M, KRT8, SLC25A47, CYP27A1, MRPS15, BAAT, KIF5B, SLC25A18, SLC25A16, CLPP, RCC1L, IQUB,
ACSBG1, FHL3, MRPS23, SLC25A53, ABCB7, ALAS2, NQO1, GSTZ1, PCCA, SLC25A25, AIFM1, TOMM20, GIMAP5, XPNPEP3, VHL, COX6C, MRPL13, SLC25A46, MTRF1, PDE3A, APEX1, VAMP1, SLC25A11, COQ7, TXN2,
PPIF, ABCB8, BCL2L1, MRPS17, ETNPPL, STAR, MRPL3, TK2, SLC25A35, RNASEH1, MRPS34, MRPL49, BCL2, BNIP3L, KGD4, AMACR, NFKBIA, MRPS12, NFS1, SLC25A21, TUBA1B, MTIF2, ATP5PF, GSN, OGDH,
GLS2, ECH1, MPC2, TIMM17B, TSHZ3, HINT2, GSR, ATP5F1A, PNPLA6, TSFM, PDHX, CTSB, SECISBP2, TCAIM, COQ4, MRPL17, IDH2, MRPS26, DDX28, TMEM143, DMAC2L, SLC25A1, SLC25A40, NFU1, CYC1,
MRPL9, HMMR, IDH3B, PARL, NME3, LAP3, ALDH5A1, INPP5B, NAPG, MCAT, ISY1-RAB43, OPA3, CA5A, SLIT3, PDPR, RHOT1, MRPS16, APEX2, GUK1, MAOB, AFG3L2, ATP5MC3, NUDT6, AKAP10, ACAD9,
ABCB10, TOP3A, DCTN6, NUDT9, PDP1, PPA1, PTRH2, ABCE1, AGK, FECH, SFXN1, CKMT1A, HNRNPK, TST, ACSM5, HLCS, RAB43, ABCB6, PIN4, BMF, PPM1K, SPNS1, MRPL1, HK2, MRPL30,
SLC25A3, SLC25A22, SYNJ2BP, ME3, RBP2, SIVA1, CKB, ABHD10, FAM170A, DLD, ARAF, NFKB1, HSP90AB1, CHKB, MFN1, NDUFB5, OPA1, NME8, MDH2, COX7B2, GSTK1, SLC9A6, LONP1, TIMM21, SLC25A5,
FARS2, COX7A2L, CCDC90B, HIBADH, SLC25A31, MRPL57, BCKDHB, BID, LIAS, PDSS2, C1QBP, SLC25A52, NDUFA7, DGUOK, SLC16A1, TRAP1, RBM12, HSD3B1, FASTK, MRPL24, TFB1M, IVD, MTFR1, STAT3, NLN,
NDUFA10, MIPEP, COX15, SSBP1, PHYHIPL, COX7A2, MTG2, IQCN, SURF1, MRPL32, GATM, PTDSS2, DNM1, GATD3, PFKFB2, MUTYH, NMNAT3, ACSL1, PMPCA, AMT, RNF130, MRPS5, FASTKD4, CYP11A1, RAB31,
ASAH2, COXFA4, BCS1L, PC, MRPL27, POLG, MRPS25, NDUFB10, IRAK1, SCO2, ACOT2, MTX2, MRPL54, STAM, SLC25A13, TSPO, MRPL48, LIG3, MRPL28, ACADS, BCAT2, KIF1B, BCL2L10, NDUFS8, ETHE1,
MT1A, MRPL4, TWNK, PLA2G15, YME1L1, PEMT, ACSL5, ATP5PO, HIGD1A, ALDH4A1, ARG2, GLUL, MRPL43, TXNRD2, CTSH, MRPL10, DIABLO, STK11, UQCR11, ISCU, LIPT1, TMEM186, UCP1, ACAD8, GLUD2,
CLN3, VDAC2, BCL2L14, CASP2, ALAS1, AK2, C1QTNF3, SIRT5, BRCA1, SYNJ2, WWOX, OXSM, MTARC2, MRPS21, SQOR, GLYAT, MCCC2, CYB5B, AZU1, ETFB, HTRA2, PARK7, SUOX, MTIF3, PLSCR3,
NDUFA2, MECR, SLC25A29, ECI2, ACADM, KMO, VDAC1, ARL2BP, NDUFA6, MTO1, DUT, CYB561, TRMT1, FPGS, CIDEB, CLPX, GOT2, ATPAF2, DBT, TOMM22, SLC25A23, TP53, HAX1, TIMM10B, SLC25A20,
DAP3, UQCC1, CEND1, IMMT, CPT1C, TOP1MT, BCKDK, ATP5IF1, FAHD1, BAD, MRPS33, IFI6, SDHB, SLC25A4, RAB3GAP2, MRPS2, ACSM2B, DYNC1H1, SDHA, DGLUCY, FXN, MRPS35, HSD3B2, TFAM, ME2,
SLC25A14, NDUFA9, CASP8, FOXRED1, ATP5MC1, ATP1A1, CPT2, MYCBP, NR3C1, SARS1, UNG, MCL1, RAN, NDUFS6, OAS1, NAGS, IQCE, ACSS1, CYP11B1, HARS2, MRPS30, MYL10, UCP2, ATP5MC2, GRPEL2,
MSRA, GCK, PDK3, MRPS24, SFXN3, ASIC3, CFAP410, ODAD2, COX5A, HAP1, ALOX15B, SDHC, MRPL51, ANXA10, UQCRFS1, ATP5F1C, TIMM44, MRPL34, FMC1-LUC7L2, HSCB, COQ6, CDS1, GCAT, TMEM243, HADHA,
HSD17B2, MRPS11, HMGCS2, PDK1, CASQ1, KCNJ11, DEPP1, COX4I1, TUFM, CCHCR1, NDUFB1, TIMM8A, ABCC9, TMEM14DP, BOK, GSTA4, MTHFD1L, DPYSL2, MRPL41, MTOR, AGPAT5, COQ8A, BLOC1S6, TYMS, VDAC3,
CEP89, COX16, HMGCL, MRPL55, KRAS, ELN, MTERF1, BCL2A1, SLC25A15, COQ2, TIMM23, DLST, ATP5PB, CASP3, MTHFS, PI4KB, ATP5F1B, CABLES1, OAT, CYP11B2, ACSM3, AIFM3, MRPL38, PUS1, ACOT7,
MRPL44, PRKD1, CPT1B, SIRT3, RHOT2, MRPS27, COX7B, AIFM2, PTS, NTHL1, SCP2, COX8C, PDHA1, FDXR, BNC1, ACSM1, GLRX5, CYP24A1, METAP1D, NPEPPS, MTHFD2, GLRX2, OXCT1, LDHD, DECR1,
MTCP1, MMADHC, GRB10, AFG3L1P, NT5M, NDUFV3, POLG2, MLYCD, TOMM70, PTPN21, INMT, NDUFAF1, NDUFAB1, ATP5MG, MAL, OTC, PRDX5, MTCH1, MRPS18C, MGST1, COX4I2, TIMM50, PHB1, MUC1, COX7C,
NDUFA1, PDP2, POLDIP2, COX11, TIMM9, COX10, POLRMT, ZNF713, RAB11FIP5, AGMAT, DISC1, GK, RAPGEF3, PCLAF, SMAD5, OGT, LACTB, ETF1, CAPRIN2, PRKCD, LCLAT1, NDUFS4, ACADVL, PREP, NEIL2,
NT5C3A, FKBP8, KIF5A, GRK4, ALDH1B1, ATP7B, RGL4, ABL1, HRAS, SNN, TMEM91, ACSL4, MRPL42, MRRF, TDRD7, MRPL21, MFN2, TRNT1, SLC25A2, PYCR1, NDUFA8, AK3, OAS2, CYB5A, NDUFV2,
MRPL53, BCL2L13, IARS1, MUL1, GPAM, NDUFB7, HSD17B4, BCL2L11, BBC3, ALDH6A1, GRPEL1, BAX, MTX1, CASP9, CCDC39, PHYKPL, NDUFS7, ATP5MJ, CFAP91, ACOT9, MRPL14, NIPSNAP2, MRPL15, AASS, PMAIP1,
ECI1

Gene list: mitochondrion
A semiautonomous, self replicating organelle that occurs in varying numbers, shapes, and sizes in the cytoplasm of virtually all eukaryotic cells. It is notably the site of tissue respiration. (Gene Ontology, GO_0005739)
Link: http://locate.imb.uq.edu.au/searchpages/HumanGO:0005739.shtml
